lysp100-associated nuclear domain
Homo sapiens, Harmonizome dataset COMPARTMENTS Text-mining Protein Localization Evidence Scores

A nuclear body that is enriched in the lymphoid cell-specific protein LYSp100B; LANDs are globular, electron-dense structures and are morphologically distinct from the annular structures characteristic of PML bodies. (Gene Ontology, GO_0016606)

Set type: cellular component
Association: protein-cellular component associations from automated text-mining of biomedical literature
Measurement: association by text-mining

Genes (91):
- CTSS (cathepsin S)
- MYCL (MYCL proto-oncogene, bHLH transcription factor)
- CTSK (cathepsin K)
- CTSL (cathepsin L)
- CTSB (cathepsin B)
- CTSH (cathepsin H)
- ST3GAL1 (ST3 beta-galactoside alpha-2,3-sialyltransferase 1)
- ST6GALNAC3 (ST6 N-acetylgalactosaminide alpha-2,6-sialyltransferase 3)
- MAG (myelin associated glycoprotein)
- CSTA (cystatin A)
- SLC6A4 (solute carrier family 6 member 4)
- PRX (periaxin)
- CST3 (cystatin C)
- SP140 (SP140 nuclear body protein)
- ST8SIA1 (ST8 alpha-N-acetyl-neuraminide alpha-2,8-sialyltransferase 1)
- ST8SIA4 (ST8 alpha-N-acetyl-neuraminide alpha-2,8-sialyltransferase 4)
- CSTB (cystatin B)
- CDSN (corneodesmosin)
- ST6GALNAC5 (ST6 N-acetylgalactosaminide alpha-2,6-sialyltransferase 5)
- PATE1 (prostate and testis expressed 1)
- ST6GALNAC2 (ST6 N-acetylgalactosaminide alpha-2,6-sialyltransferase 2)
- TPGS2 (tubulin polyglutamylase complex subunit 2)
- CABP1 (calcium binding protein 1)
- TAC4 (tachykinin precursor 4)
- CABP5 (calcium binding protein 5)
- CST2 (cystatin SA)
- DDX3Y (DEAD-box helicase 3 Y-linked)
- CHN2 (chimerin 2)
- SERPINB3 (serpin family B member 3)
- ZC3HAV1 (zinc finger CCCH-type containing, antiviral 1)
- ST8SIA6 (ST8 alpha-N-acetyl-neuraminide alpha-2,8-sialyltransferase 6)
- ADAM12 (ADAM metallopeptidase domain 12)
- RPL31 (ribosomal protein L31)
- PPT2 (palmitoyl-protein thioesterase 2)
- TFEC (transcription factor EC)
- MOG (myelin oligodendrocyte glycoprotein)
- ARID3A (AT-rich interaction domain 3A)
- CTSF (cathepsin F)
- CD109 (CD109 molecule)
- AAAS (aladin WD repeat nucleoporin)
- ST3GAL4 (ST3 beta-galactoside alpha-2,3-sialyltransferase 4)
- ADAM28 (ADAM metallopeptidase domain 28)
- ST6GALNAC1 (ST6 N-acetylgalactosaminide alpha-2,6-sialyltransferase 1)
- MARK4 (microtubule affinity regulating kinase 4)
- CD48 (CD48 molecule)
- ADAM8 (ADAM metallopeptidase domain 8)
- BLMH (bleomycin hydrolase)
- AFDN (afadin, adherens junction formation factor)
- MCL1 (MCL1 apoptosis regulator, BCL2 family member)
- CST4 (cystatin S)
- CTSV (cathepsin V)
- MMP19 (matrix metallopeptidase 19)
- STRBP (spermatid perinuclear RNA binding protein)
- ODF1 (outer dense fiber of sperm tails 1)
- MMP20 (matrix metallopeptidase 20)
- SIGLEC10 (sialic acid binding Ig like lectin 10)
- IL4I1 (interleukin 4 induced 1)
- SORBS1 (sorbin and SH3 domain containing 1)
- ADAM17 (ADAM metallopeptidase domain 17)
- RND1 (Rho family GTPase 1)
- AMBN (ameloblastin)
- CTSZ (cathepsin Z)
- DRD4 (dopamine receptor D4)
- SIX3 (SIX homeobox 3)
- TPP2 (tripeptidyl peptidase 2)
- SALL4 (spalt like transcription factor 4)
- SHB (SH2 domain containing adaptor protein B)
- ENAM (enamelin)
- KLK4 (kallikrein related peptidase 4)
- RER1 (retention in endoplasmic reticulum sorting receptor 1)
- SP100 (SP100 nuclear body protein)
- UNC93B1 (unc-93B1 regulator of TLR signaling)
- NT5C (5', 3'-nucleotidase, cytosolic)
- CTSD (cathepsin D)
- CYP2C19 (cytochrome P450 family 2 subfamily C member 19)
- ST6GAL1 (ST6 beta-galactoside alpha-2,6-sialyltransferase 1)
- SERPINB1 (serpin family B member 1)
- RFXANK (regulatory factor X associated ankyrin containing protein)
- CTSC (cathepsin C)
- SLPI (secretory leukocyte peptidase inhibitor)
- EGR2 (early growth response 2)
- CYP2A6 (cytochrome P450 family 2 subfamily A member 6)
- SMPD1 (sphingomyelin phosphodiesterase 1)
- TMBIM4 (transmembrane BAX inhibitor motif containing 4)
- DAND5 (DAN domain BMP antagonist family member 5)
- NDRG1 (N-myc downstream regulated 1)
- IFI30 (IFI30 lysosomal thiol reductase)
- RARA (retinoic acid receptor alpha)
- GATA6 (GATA binding protein 6)
- NBPF10 (NBPF member 10)
- BAIAP2 (BAR/IMD domain containing adaptor protein 2)
